Organism: Macaca mulatta
Source: Gene Ontology annotations
Aspect: molecular function
Evidence codes: IBA biological aspect of ancestor; IEA electronic annotation

Genes annotated directly (2):
- SLC28A2 (solute carrier family 28 member 2): enables, IBA; IEA
- SLC29A2 (solute carrier family 29 member 2): enables, IEA

Further genes annotated to more specific terms (1):
- SLC25A26 (solute carrier family 25 member 26)

GO term: purine nucleoside transmembrane transporter activity
Enables the transfer of a purine nucleoside, a purine base covalently bonded to a ribose or deoxyribose sugar, from one side of a membrane to the other.
Identifier: GO:0015211
Parent terms: is a nucleoside transmembrane transporter activity
Child terms with annotated genes: S-adenosyl-L-methionine:S-adenosyl-L-homocysteine antiporter activity (1)
